excess intracellular endomembrane system present
Schizosaccharomyces pombe, PomBase single-locus phenotype annotations

A physical cellular phenotype observed in the vegetative growth phase of the life cycle in which cells contain more intracellular endomembrane system structures than normal. The endomembrane system includes the endoplasmic reticulum, Golgi bodies, vesicles, cell membrane and nuclear envelope; in this phenotype, excess plasma membrane does not accumulate, but increased amounts of one or more internal intracellular endomembrane system structures may be present.

Identifier: FYPO:0002652
Synonyms: accumulation of internal endomembrane system structures; excess intracellular endomembrane system present during vegetative growth; intracellular endomembrane system structures present in greater numbers
Parent terms: is a abnormal endomembrane system
Child terms with annotated genes: excess endoplasmic reticulum membrane present (6)

Genes whose perturbation gives this phenotype (2):
- bgs1 (primary septum and spore wall linear 1,3-beta-glucan synthase catalytic subunit Bgs1): cps1-191 (unknown, Not assayed or wild type, microscopy) PMID:39156640; bgs1+ (wild_type, Knockdown, microscopy) PMID:39156640
- cdc42 (Rho family GTPase Cdc42): cdc42-L160S (amino_acid_mutation, Not assayed or wild type, microscopy) PMID:21899677

Further genes annotated to more specific terms (6):
vps4, sar1, hmg1, spo14, sec31, pmm1
